Organism: Rattus norvegicus
Source: miEAA, miRWalk Pathways mature

microRNAs (1):
rno-miR-23a-3p

microRNA set: rno00430 Taurine and hypotaurine metabolism
